Gene set: PMC6218404-Table 1.DOCX-1-ATM ATM
Species: Homo sapiens
Database: Enrichr library Rummagene kinases
Study: PMC6218404
Set type: gene sets mined from supplementary tables of open-access papers
Resource: https://rummagene.com/

Genes (12):
CYP2C18, CYP2C19, CYP2C9, EGFR, FGFR3, JAK2, MDM4, MET, PIK3CA, SLC22A12, SMARCB1, VHL
